Organism: Homo sapiens
Source: DoRothEA, low-confidence levels D and E
Confidence scale: A (highest, curated) to E (lowest, predicted from motifs or co-expression)

Confidence D, positive mode of regulation (492):
GDI2, EHBP1L1, EHD4, CBX5, SREBF1, ENTREP3, ZNF787, EML2, DNAJB1, TGIF1, NCF4, ABR, LINC02145, BAZ2A, FCHO1, ELAVL1, BMF, CMTM7, ST3GAL6, UBE2Z, ACKR3, PMAIP1, EEF1A1, CYTH1, DOCK2,
FAM174B, NR3C1, PARP10, PRLR, VOPP1, PAX5, PIK3CD, PPP1R9B, GPR107, NOP58, BCL2, STK10, STARD13, ZFP90, TXNL4A, MIR29B2CHG, ERCC1, RPL13A, AUTS2, CCR7, CTBP1, CSNK1G2, PIK3R2, NUMA1, DPF3,
SMAD3, HNRNPA2B1, MYH9, SIPA1L3, SLC3A2, RPS6KA1, UBE2F, DGKH, PLEKHO1, FNDC11, CHD9, SIDT2, GNAI2, GSTP1, ARHGAP22, RHOH, LCORL, EHD1, NR4A2, HNRNPF, BLK, SIPA1, ST6GAL1, SUSD3, SMG6,
RALGDS, GADD45B, CLASP2, IL21R, VGLL4, ANXA2R, CIC, FAM193A, IQGAP2, ST6GALNAC4, PDE4A, KLF6, NCOR2, CBX7, BRD2, FNDC3B, SPRY2, MOB3A, PLXNB2, MFNG, CSK, PTPN18, FGR, DUSP5, MCRIP2,
CD55, LPCAT1, GNAS, ZBTB35, PTP4A1, MIR34AHG, MELTF, TACC1, ZFP36L1, ARHGAP26, SERPINB8, CYTIP, ST3GAL5, TBC1D1, TSPAN14, FNBP1, ZC3H12D, TCF7, TXNRD1, PIK3R5, CISTR, NCOA7, SGMS1, RPL3, TTC7A,
PARVB, CCDC88C, DUSP22, CCNL2, HRAS, FAM107B, HNRNPL, AKNA, CFLAR, NFKB2, SSBP4, DDR1, CARS2, SLC1A5, TMCO1, CLK4, IRF4, FADS1, P2RY8, CCDC12, PLA1A, IL4I1, CELF1, LTBP4, RAC2,
SNHG32, TMC6, XXYLT1, PLD1, PTCH1, TNFAIP8, TRAF3IP3, AGPAT5, LZTS2, LHFPL2, IDH1, NFKBIA, CDKN1B, SLC25A46, RABAC1, PLCG1, HNRNPD, LINC00426, DNMT3A, THUMPD3, CD48, TPM4, ING5, ATF7IP, POU2AF1,
DNASE1L3, DAZAP1, CARINH, SLC15A3, ALOX5AP, NSMCE1, PTK2B, RFFL, SEC14L1, ACBD5, UBC, PSMB9, NTMT1, PPP6R1, HERPUD1, CDK18, TPD52, KAZALD1, TSPOAP1, VEGFA, ANP32A, IRF5, NIN, DCAKD, MADD,
KDM6B, CIITA, TP53I13, NEK6, RNU2-1, ARHGAP4, MEF2D, ECE1, EPS8, ZNF263, LONRF1, ALDOA, LINC00921, SLC43A2, MVB12A, PKMYT1, CHD2, CAMKK2, CBFA2T3, KHNYN, PAM, TNIP1, DNAJB12, IER5, WDR74,
NOP14, THEMIS2, INPP5D, MAP3K6, STK24, MNT, MIR4425, PLCG2, ACOT7, PER1, GATAD2A, CIRBP, RHOBTB3, HOOK2, AC104534.3, SPRY1, CD82, PRR14, LINC00511, LIMD2, LPIN1, PCGF1, PCBP1, MICAL3, TUBA4A,
DENND3, ANGPTL6, SAMD4A, CAPZB, TMBIM1, DLG4, AZIN1, CREB5, SNX11, PFKFB3, ENO3, ACTB, SEMA4D, TRABD, RARA, RAB30, ST3GAL1, PSD2, LINC01585, SEPTIN2, DUSP4, NR4A1, ZMIZ1, SMAD7, CDK17,
ARHGDIA, ANP32B, ATXN2L, SRSF7, NFATC1, SLC9A5, ARPC5L, ARAP1, PTPA, RNPEPL1, TRAF1, UBTF, SLC9A1, PPP3CC, LYN, ST6GALNAC6, RHEB, KDM2B, TMBIM6, RHBDF2, AP3D1, PKM, BISPR, ZNF331, HIVEP1,
RMI2, PIGX, PLXNC1, UBALD2, AHRR, ADAM8, NFATC4, TNFRSF13C, RNF38, WDR81, IL12RB1, CANX, COA1, GARNL3, PRMT1, ASB2, DPYSL2, ZFAT, H3-3B, MIB2, ING1, ADAP1, KLF13, RBBP7, XYLT1,
NSMF, ZNF584, JMJD1C, SLC15A4, PHF19, RTN4, PIEZO2, GPR137, AKAP13, EGR3, TBCD, WARS1, CSNK1D, NFKBIE, KDM2A, MCMBP, SOD2, SNX22, MGLL, DGKA, RNF4, LARP1, NEAT1, SH2B3, NFKBIZ,
DTNB, ADCY7, PREX1, CDCA5, RNF31, NUCLEOLIN, IRF8, BHLHE40, PTPN6, PNPLA8, SNX8, YWHAZ, GSE1, FAM228B, TCF25, SLC38A1, JADE2, PRPF31, WDR82, YY1, MTERF4, PRDM2, MALAT1, NFE2L2, MYO1C,
KCNN2, TRAPPC9, IGF2BP3, XPO6, MECR, WDFY1, LYST, NADK, SEMA4B, CORO7, STK17B, CLIC1, LRRC14, CYREN, PPCDC, PSTPIP1, MIR4462, ARID1A, MKNK2, TRIB1, SFMBT2, PARVG, ANXA6, IQSEC1, JADE1,
NR1D1, TLR1, TBXAS1, TFEB, SP140, KSR1, RASSF5, HNRNPUL1, CDK5RAP3, KIAA0232, HERC3, EDEM1, EGR2, PRKCE, RFTN1, CLK3, SPHK1, SUB1, MREG, RAD51B, LINC00649, GAB2, PPP1R18, IRF7, RPL27A,
DENND2D, GTF2I, HIC1, SEMA4C, RAB27A, TK2, ARHGEF2, LIMD1, GFI1, UST, RASGRP1, AC008697.1, TRPV2, RHOF, AMPD3, RGS3, EGR1, AHCYL2, NUCB2, RNH1, AP2A2, SRC, NLRC5, SH3TC1, LINC,
LASP1, BBC3, DLGAP4, LAT2, WNT10A, RUNX3, SEPTIN9, UBAC2, DGLUCY, RAPGEF1, ZC3H12A, MAD1L1, SERTAD2, ZZEF1, RNF166, C20orf204, CD74, ARSG, LAPTM5, FGF11, VASP, GRK6, LA16C, CCND2, SH3BP1,
PLEC, CXXC5, AHNAK, RPL18, SIRAL2, SLC16A3, NAA60, PRKCH, HLA, RIN3, CERS4, RBM17, RHOV, ARFRP1, MCFD2, DIAPH1, STPG1

Transcription factor: ZNF207 (zinc finger protein 207)
